# cardiac ventricle development

Organism: Mus musculus
Source: miEAA, miRPathDB GO Biological process mature

microRNAs (17):
mmu-miR-125b-2-3p mmu-miR-135a-5p mmu-miR-135b-5p mmu-miR-148a-3p mmu-miR-148b-3p mmu-miR-152-3p mmu-miR-1960 mmu-miR-201-5p mmu-miR-23a-3p mmu-miR-23b-3p mmu-miR-449b mmu-miR-449c-5p mmu-miR-466n-3p mmu-miR-511-5p mmu-miR-532-5p mmu-miR-582-5p mmu-miR-669m-3p
